# nasal type extranodal NK/T-cell lymphoma

Organism: Homo sapiens
Source: Alliance of Genome Resources disease annotations
Evidence codes: IAGP association of genotype and phenotype; IEP expression pattern

A mature T-cell and NK-cell lymphoma that is characterized by an often angiocentric and angiodestructive cellular infiltrate composed of EBV positive NK/T cells.

Associated genes (6):
- CD274 (CD274 molecule): marker, IEP PMID:27595782
- PRDM1 (PR/SET domain 1): marker, IEP PMID:24438193
- FAS (Fas cell surface death receptor): implicated, IAGP PMID:12466128
- STAT3 (signal transducer and activator of transcription 3): marker, IEP PMID:17225522
- GPX3 (glutathione peroxidase 3): marker, IEP PMID:29496492
- ABCB1 (ATP binding cassette subfamily B member 1): marker, IEP PMID:18756548

Identifier: DOID:0080797
Synonyms: extranodal NK-T-cell lymphoma; Extranodal NK T Cell Lymphoma, Nasal; Extranodal NK T Cell Lymphoma, Nasal and Nasal Type; Extranodal NK-T-Cell Lymphomas
Parent terms: is a mature T-cell and NK-cell lymphoma; is a T-cell non-Hodgkin lymphoma; is a nasal cavity cancer
